# 3-Hydroxyisobutyric Acid Dehydrogenase Deficiency

Organism: Homo sapiens
Source: SMPDB, Enrichment Map gene sets

Genes (28):
- ABAT (4-aminobutyrate aminotransferase)
- ACAA2 (acetyl-CoA acyltransferase 2)
- ACAD8 (acyl-CoA dehydrogenase family member 8)
- ACADM (acyl-CoA dehydrogenase medium chain)
- ACADS (acyl-CoA dehydrogenase short chain)
- ACADSB (acyl-CoA dehydrogenase short/branched chain)
- ACAT1 (acetyl-CoA acetyltransferase 1)
- ALDH2 (aldehyde dehydrogenase 2 family member)
- ALDH6A1 (aldehyde dehydrogenase 6 family member A1)
- AOX1 (aldehyde oxidase 1)
- AUH (AU RNA binding methylglutaconyl-CoA hydratase)
- BCAT1 (branched chain amino acid transaminase 1)
- BCKDHA (branched chain keto acid dehydrogenase E1 subunit alpha)
- BCKDHB (branched chain keto acid dehydrogenase E1 subunit beta)
- DBT (dihydrolipoamide branched chain transacylase E2)
- DLD (dihydrolipoamide dehydrogenase)
- ECHS1 (enoyl-CoA hydratase, short chain 1)
- HIBADH (3-hydroxyisobutyrate dehydrogenase)
- HIBCH (3-hydroxyisobutyryl-CoA hydrolase)
- HMGCL (3-hydroxy-3-methylglutaryl-CoA lyase)
- HMGCS2 (3-hydroxy-3-methylglutaryl-CoA synthase 2)
- HSD17B10 (hydroxysteroid 17-beta dehydrogenase 10)
- IVD (isovaleryl-CoA dehydrogenase)
- MCCC1 (methylcrotonyl-CoA carboxylase subunit 1)
- MCCC2 (methylcrotonyl-CoA carboxylase subunit 2)
- OXCT1 (3-oxoacid CoA-transferase 1)
- PCCA (propionyl-CoA carboxylase subunit alpha)
- PCCB (propionyl-CoA carboxylase subunit beta)

Identifier: SMP0000521
